# L-ergothioneine absent from cell

Organism: Schizosaccharomyces pombe
Source: PomBase single-locus phenotype annotations

A cell phenotype in which the amount of L-ergothioneine measured in a cell is too low to detect.

Genes whose perturbation gives this phenotype (1):
- egt1 (ergothioneine biosynthesis protein Egt1): egt1delta (deletion, Substance quantification) PMID:24828577

Identifier: FYPO:0003511
Parent terms: is a substance absent from cell; is a decreased cellular L-ergothioneine level
